decreased cellular 1,5-IP8 level
Schizosaccharomyces pombe, PomBase single-locus phenotype annotations

A cell phenotype observed in the vegetative growth phase of the life cycle in which the amount of 1,5-bisdiphospho-1D-myo-inositol 2,3,4,6-tetrakisphosphate (1,5-IP8) measured in a cell is lower than normal.

Identifier: FYPO:0008281
Parent terms: is a decreased cellular myo-inositol level

Genes whose perturbation gives this phenotype (2):
- asp1 (inositol hexakisphosphate kinase/inositol pyrophosphate synthase): asp1delta (deletion, Substance quantification) PMID:38940614; asp1-D333A (amino_acid_mutation, Not assayed or wild type, Substance quantification) PMID:38940614
- kcs1 (inositol polyphosphate kinase): kcs1-R332T (amino_acid_mutation, Not assayed or wild type, Substance quantification) PMID:38940614
